GO term: 3',5'-cyclic-nucleotide phosphodiesterase activity
Species: Homo sapiens
Database: Gene Ontology annotations
Description: Catalysis of the reaction: a nucleoside 3',5'-cyclic phosphate + H2O = a nucleoside 5'-phosphate.
Identifier: GO:0004114
Synonyms: 3',5' cyclic-nucleotide phosphodiesterase activity
Parent terms: is a cyclic-nucleotide phosphodiesterase activity
Child terms with annotated genes: 3',5'-cyclic-AMP phosphodiesterase activity (23); 3',5'-cGMP-stimulated cyclic-nucleotide phosphodiesterase activity (3); 3',5'-cGMP-inhibited cyclic-nucleotide phosphodiesterase activity (1); 3',5'-cyclic-GMP phosphodiesterase activity (22)
Aspect: molecular function
Evidence codes: EXP inferred from experiment; IDA direct assay; IEA electronic annotation; NAS non-traceable author statement; TAS traceable author statement

Genes annotated directly (11):
- PDE10A (phosphodiesterase 10A): enables, TAS PMID:10373451; EXP PMID:10393245; EXP PMID:17389385; EXP PMID:27058447; 1 more
- PDE11A (phosphodiesterase 11A): enables, TAS PMID:10725373; IEA
- PDE1A (phosphodiesterase 1A): enables, EXP PMID:8557689; IEA
- PDE1B (phosphodiesterase 1B): enables, EXP PMID:15260978; EXP PMID:8855339; EXP PMID:9419816; IEA
- PDE1C (phosphodiesterase 1C): enables, EXP PMID:29860631; EXP PMID:8557689; IEA
- PDE2A (phosphodiesterase 2A): enables, EXP PMID:15938621; EXP PMID:29392776; EXP PMID:9210593; IEA
- PDE3A (phosphodiesterase 3A): enables, EXP PMID:1315035; EXP PMID:25961942; IDA (has input CHEBI:184387) PMID:27975297; EXP PMID:8155697; 2 more
- PDE3B (phosphodiesterase 3B): enables, EXP PMID:14592490; IDA (has input 3',5'-cyclic AMP(1-)) PMID:14592490; TAS (part of negative regulation of adenylate cyclase-activating G protein-coupled receptor signaling pathway) PMID:17884339; EXP PMID:8562305; 2 more
- PDE4D (phosphodiesterase 4D): enables, NAS PMID:10913353; IEA
- PDE5A (phosphodiesterase 5A): enables, NAS PMID:9714779; IEA
- PDE9A (phosphodiesterase 9A): enables, TAS PMID:9856478; IEA

Genes annotated directly: enables, IEA (12):
- PDE4B (phosphodiesterase 4B)
- PDE6B (phosphodiesterase 6B)
- PDE7A (phosphodiesterase 7A)
- PDE4C (phosphodiesterase 4C)
- PDE6G (phosphodiesterase 6G)
- PDE8A (phosphodiesterase 8A)
- PDE7B (phosphodiesterase 7B)
- PDE6C (phosphodiesterase 6C)
- PDE8B (phosphodiesterase 8B)
- PDE6H (phosphodiesterase 6H)
- PDE4A (phosphodiesterase 4A)
- PDE6A (phosphodiesterase 6A)

Further genes annotated to more specific terms (2):
- ENPP1 (ectonucleotide pyrophosphatase/phosphodiesterase 1)
- PRUNE1 (prune exopolyphosphatase 1)
